Organism: Caenorhabditis elegans
Source: WormEnrichr library GO Biological Process AutoRIF Predicted zscore
Set type: genes predicted for the term from their co-expression with genes already linked to it

Genes (200):
abts-3, acy-1, acy-3, aex-3, afd-1, apa-2, B0198.3, bam-2, bug-1, C34F6.10, camt-1, cbp-1, cdh-1, cest-19, cfi-1, chd-7, che-12, che-3, cla-1, cls-3, cpna-5, cst-2, daf-2, daf-3, daf-5,
daf-8, ddr-2, dep-1, dgk-1, dgk-3, din-1, dip-2, dnbp-1, dpy-21, dyn-1, dys-1, egl-10, egl-19, egl-2, egl-27, egl-30, egl-8, epg-5, exc-7, F07C6.4, F26F12.3, F28C1.3, F28E10.1, F32B5.7, F33G12.6,
F39C12.1, F46H5.4, fln-2, fmi-1, fmil-1, frm-3, frm-7, gap-1, gbb-1, gei-8, gfrl-1, grk-2, H11E01.3, hda-4, hecd-1, hif-1, hlb-1, ilcr-1, inx-1, jac-1, jnk-1, jph-1, K05F1.6, K09F5.6, klp-4,
kpc-1, lad-2, ldb-1, let-526, lev-10, lin-14, lin-17, lin-2, lin-59, lrk-1, lrp-2, lst-6, M02E1.1, madd-2, magi-1, max-1, mca-3, mig-38, mig-39, miz-1, mnk-1, mpz-1, mrck-1, myrf-2, nca-2,
ncam-1, nlg-1, nlr-1, nrx-1, nsy-1, olrn-1, pac-1, par-1, pezo-1, phkb-1, pis-1, pitp-1, plc-1, plx-1, plx-2, ptp-1, ptp-3, qui-1, R04E5.8, rbc-1, rbc-2, rbf-1, rga-9, rgs-6, rhgf-1,
rpi-2, rpm-1, rpy-1, sax-7, sdc-3, sel-2, set-16, shn-1, slo-1, sma-9, snx-13, spc-1, ssl-1, sup-37, syd-1, syd-2, syg-1, syg-2, T04C9.1, T23F2.2, T28D6.4, ten-1, tftc-1, tln-1, tmc-1,
toe-4, tol-1, tom-1, tpa-1, tub-2, twk-2, twk-39, unc-10, unc-103, unc-104, unc-13, unc-14, unc-16, unc-18, unc-26, unc-31, unc-32, unc-33, unc-36, unc-41, unc-44, unc-49, unc-53, unc-68, unc-70,
unc-73, unc-77, unc-79, unc-80, unc-82, unc-83, unc-9, vab-1, vab-10, vps-50, W03G11.4, W06H8.6, wdfy-3, Y39G10AR.11, Y43F8C.3, Y50D7A.8, Y54G2A.26, Y64G10A.7, Y75B8A.13, zag-1, ZC190.4, zfh-2, zfp-1, ZK287.1, zoo-1

Gene list: positive regulation of protein secretion (GO:0050714)
